RMI1 (Homo sapiens): relations recorded in curated interaction databases

RMI1 interacts with BLM (IntAct/DIP/BioGRID/HPRD) [PMID 15775963, 20064461, 20360068, 20711169, 20826341, 20826342 and 5 more]; BRCA1 (IntAct/BioGRID) [PMID 29656893]; CCDC69 (BioGRID) [PMID 28514442, 33961781]; CENPS (BioGRID) [PMID 20347428, 20347429]; CENPX (BioGRID) [PMID 20347428]; CUL3 (BioGRID) [PMID 35563538]; DCAF15 (IntAct/BioGRID) [PMID 26186194, 28514442, 33961781]; EGLN3 (IntAct/BioGRID) [PMID 26972000]; ERCC6L (IntAct) [PMID 20360068]; ETAA1 (BioGRID) [PMID 27723720]; FAAP100 (BioGRID) [PMID 22343915]; FANCA (BioGRID) [PMID 12973351, 22343915]; FANCD2 (BioGRID) [PMID 31180492]; FANCF (BioGRID) [PMID 20064461]; FANCM (IntAct/BioGRID) [PMID 17289582, 20064461, 20347428, 22392978]; H4C1 (BioGRID) [PMID 30804502]; H4C11 (BioGRID) [PMID 30804502]; H4C12 (BioGRID) [PMID 30804502]; H4C13 (BioGRID) [PMID 30804502]; H4C14 (BioGRID) [PMID 30804502]; H4C15 (BioGRID) [PMID 30804502]; H4C16 (BioGRID) [PMID 30804502]; H4C2 (BioGRID) [PMID 30804502]; H4C3 (BioGRID) [PMID 30804502]; H4C4 (BioGRID) [PMID 30804502].
RMI1 interacts with H4C5 (BioGRID) [PMID 30804502]; H4C6 (BioGRID) [PMID 30804502]; H4C8 (BioGRID) [PMID 30804502]; H4C9 (BioGRID) [PMID 30804502]; HERC2 (BioGRID) [PMID 30279242]; HNF4A (BIND) [PMID 14988562]; HSPA13 (IntAct/BioGRID) [PMID 21900206]; HSPA1A (BioGRID) [PMID 33961781]; HSPA1B (BioGRID) [PMID 33961781]; HSPA7 (BioGRID) [PMID 33961781]; MARCKSL1 (IntAct/BioGRID) [PMID 28514442, 33961781]; MKI67 (IntAct/BioGRID) [PMID 26949251]; NR1H2 (IntAct/BioGRID) [PMID 21900206]; PFDN1 (IntAct/BioGRID) [PMID 21900206]; PIP (BioGRID) [PMID 33961781]; PML (BioGRID) [PMID 34795231]; RAD51 (IntAct) [PMID 23509288]; RIF1 (IntAct) [PMID 20711169]; RMI2 (IntAct/DIP/BioGRID) [PMID 20064461, 20711169, 20826341, 20826342, 26186194, 28514442 and 2 more]; RPA1 (IntAct/BioGRID/HPRD) [PMID 15775963, 24126761, 24332808, 35831314]; RPA2 (IntAct/BioGRID) [PMID 15775963, 24126761, 24332808, 35831314]; RPA3 (IntAct/BioGRID) [PMID 24126761, 24332808, 35831314]; SNAI1 (BioGRID) [PMID 29331416]; SPIDR (IntAct/BioGRID) [PMID 23509288]; TIPARP (BioGRID) [PMID 35439318].
RMI1 interacts with TOP3A (IntAct/DIP/BioGRID/HPRD) [PMID 15775963, 16537486, 20064461, 20360068, 20711169, 20826341 and 5 more]; TOP3B (BioGRID) [PMID 33961781]; TOPBP1 (BioGRID) [PMID 24239288]; UBE3A (IntAct/BioGRID) [PMID 21900206].
RMI1 is affected by magnesium(2+) (IntAct) [PMID 14681455, 24984776]; zinc(2+) (IntAct) [PMID 14681455, 24984776].
RMI1 is in a complex with BLM (IntAct/CORUM) [PMID 12724401, 14681455, 15775963, 24984776]; FAAP100 (CORUM) [PMID 12724401]; FANCA (CORUM) [PMID 12724401]; FANCB (CORUM) [PMID 12724401]; FANCC (CORUM) [PMID 12724401]; FANCE (CORUM) [PMID 12724401]; FANCF (CORUM) [PMID 12724401]; FANCG (CORUM) [PMID 12724401]; FANCL (CORUM) [PMID 12724401]; MLH1 (CORUM) [PMID 12724401]; RMI2 (IntAct) [PMID 14681455, 24984776]; RPA1 (CORUM) [PMID 12724401, 15775963]; RPA2 (CORUM) [PMID 12724401, 15775963]; RPA3 (CORUM) [PMID 12724401, 15775963]; TOP3A (IntAct/CORUM) [PMID 12724401, 14681455, 15775963, 24984776].